PDGFB
Homo sapiens, Enrichr library BioPlex 2017

Set type: proteins that physically interact with the named protein or belong to its complex
Resource: http://bioplex.hms.harvard.edu/

Genes (57):
MALSU1, MRPS35, RPL26L1, UTP23, GLYR1, FAT3, NKAPD1, PPAN-P2RY11, DHX30, MYBBP1A, UTP3, GNL2, MYCBP2, MRPL51, MRPS18C, MRPL13, MRPS24, C1QBP, BRIX1, ADGRV1, NOC4L, NOP53, RPL15, PUM3, NSA2,
MRPS9, RPF2, TEX10, NOC3L, EBNA1BP2, RPS15, RBM28, MRPL27, PTCD3, FAT4, RRP12, MRPL45, RBM34, MRPL30, DDX54, MRPS5, NOC2L, FAT1, MDM2, CEBPZ, RPS3, MRPS31, ZC3H4, KRI1, DKC1,
FREM2, MRPS33, SRRM1, BUD13, RPL36AL, BMS1, MRPL47
